abnormal b-1b b cell morphology
Mus musculus (genes given as human orthologs), Harmonizome dataset MPO Gene-Phenotype Associations

any structural anomaly of the B-1 B cell subset not bearing the CD5 surface marker, but having other phenotypic attributes of a B-1 B cell (Mammalian Phenotype Ontology, MP_0008165)

Link: http://www.informatics.jax.org/searches/Phat.cgi?id=MP:0008165
Set type: phenotype
Association: gene-phenotype associations from phenotyping studies of knockout mice
Measurement: association by various assays depending on phenotype

Genes (11):
ATP11C BLNK IKZF1 IRF8 LNX1 LTA SIAE SIGLEC10 SPI1 TLR8 ZEB1
